Organism: Homo sapiens
Source: Enrichr library Rare Diseases GeneRIF Gene Lists
Set type: genes associated with a disease
Resource: https://www.ncbi.nlm.nih.gov/gene/about-generif

Genes (11):
CLN3, CLN5, CLN8, DNAJC5, GRN, MFSD8, PPT1, SLC22A12, SPG11, STXBP1, TPP1

Set: Ceroid lipofuscinosis neuronal 10
